CDK18 (cyclin dependent kinase 18)
Homo sapiens, KEA3, Cheng.PPI library

Content: binding partners compiled by Cheng and colleagues

Interacting proteins (6):
- SEC23A (SEC23 homolog A, COPII component)
- CCDC85B (coiled-coil domain containing 85B)
- YWHAQ (tyrosine 3-monooxygenase/tryptophan 5-monooxygenase activation protein theta)
- YWHAZ (tyrosine 3-monooxygenase/tryptophan 5-monooxygenase activation protein zeta)
- SEC24D (SEC24 homolog D, COPII component)
- CCNK (cyclin K)
